GeneRIF Biological Term Annotations
Organism: Homo sapiens
Source: Harmonizome
Statements describing functions of genes distilled from biomedical publications

## ivxrcc4
Genes: LIG4, NHEJ1, PRKDC, XRCC4

## gpr109b
Genes: HCAR1, HCAR2, HCAR3, PPARG

## pressurelowering
Genes: ACE, AGT

## ivs82ac
Genes: KRT16, KRT6A

## feverassociated
Genes: AUH, STX1B

## factoralphatriggered
Genes: APP, TNF

## spleenstomach
Genes: AQP3, AQP4

## ionconducting
Genes: KCNH1, TRPC3, TRPM1

## cellsblood
Genes: CPT1A, INSR, LEPR

## zetacrystallins
Genes: CRYZ, CRYZL1

## lymphomareview
Genes: ALOX15, BCL2

## proteinoverloadinginduced
Genes: AKT1, ENTPD5

## sac3
Genes: FIG4, MCM3AP, PIKFYVE, TP53, VAC14

## proteinarh
Genes: LDLR, LDLRAP1

## pml3
Genes: AURKA, KAT5, MDM2, PML

## ib23
Genes: FLNA, GP1BA

## offpathway
Genes: APP, NYX, SERPINI1

## cancerhigh
Genes: CD151, MIR221

## proteinglycogen
Genes: AKT1, PIK3CA, TRPM8

## gpr43
Genes: ARRB2, FFAR1, FFAR2, FFAR3, MAPK1, MAPK3

## membranedependent
Genes: F10, PROZ, RHEB, SERPINA10

## d3hoxa10
Genes: HOXA10, MAFB

## proteinp25
Genes: APP, SNCA, TPPP

## pneumoniacap
Genes: SFTPC, SFTPD

## ivs52tc
Genes: ASMT, MTNR1A

## dominantactive
Genes: AKT1, MAPK14, MYLIP

## domainbearing
Genes: ADAMTS9, DNAJC13

## gprc6aerk12
Genes: AKT1, GPRC6A, MAPK1, MAPK3, PIK3CA

## assemblycompromised
Genes: CRYAB, GFAP

## factorinitiated
Genes: F8, SERPINE1

